Organism: Homo sapiens
Source: Harmonizome dataset GeneRIF Biological Term Annotations
Set type: biological term
Association: gene-biological term associations from literature-supported statements describing functions of genes
Measurement: association by literature curation

Genes (10):
NPC1L1, TRIB1, PDE3A, GALNT2, ABCG8, KLF14, PBX4, CILP2, NCAN, ABCG5

Set: mulao
